Compound: OXAPROZIN
Species: Homo sapiens
Database: Probes & Drugs

Targets (29):
- C5 (complement C5): biochemical pActivity 6.19
- RXRA (retinoid X receptor alpha): cellular pActivity 4.79
- HTR2A (5-hydroxytryptamine receptor 2A): biochemical pActivity 7.08
- EPHX2 (epoxide hydrolase 2): inhibitor; biochemical pActivity 5.3
- LEF: biochemical pActivity 5.3
- MAPK1 (mitogen-activated protein kinase 1): biochemical pActivity 5.12
- NR4A2 (nuclear receptor subfamily 4 group A member 2): biochemical pActivity 4.4; cellular pActivity 4.62
- CHRM2 (cholinergic receptor muscarinic 2): cellular pActivity 4.96
- CYP3A4 (cytochrome P450 family 3 subfamily A member 4): biochemical pActivity 4.6
- KDM4E (lysine demethylase 4E): biochemical pActivity 4.65
- HPGD (15-hydroxyprostaglandin dehydrogenase): biochemical pActivity 4.8
- PTGS2 (prostaglandin-endoperoxide synthase 2): inhibitor; biochemical pActivity 4.44; cellular pActivity 5.7
- TBXA2R (thromboxane A2 receptor): biochemical pActivity 4.87
- DRD3 (dopamine receptor D3): biochemical pActivity 6.09
- HTR2C (5-hydroxytryptamine receptor 2C): biochemical pActivity 5.08
- PMP22 (peripheral myelin protein 22): biochemical pActivity 4.07
- CHRM1 (cholinergic receptor muscarinic 1): biochemical pActivity 5.48
- LMNA (lamin A/C): biochemical pActivity 6.45
- TSHR (thyroid stimulating hormone receptor): biochemical pActivity 4.4
- DRD2 (dopamine receptor D2): biochemical pActivity 5.93
- ADRA1A (adrenoceptor alpha 1A): biochemical pActivity 7.03
- RXRB (retinoid X receptor beta): cellular pActivity 4.6
- HRH1 (histamine receptor H1): biochemical pActivity 6.51
- NR4A1 (nuclear receptor subfamily 4 group A member 1): cellular pActivity 4.73
- SHMT2 (serine hydroxymethyltransferase 2): biochemical pActivity 5.71
- ABCC4 (ATP binding cassette subfamily C member 4 (PEL blood group)): cellular pActivity 4.92
- PTGS1 (prostaglandin-endoperoxide synthase 1): inhibitor; biochemical pActivity 5.66; cellular pActivity 5.86
- NR4A3 (nuclear receptor subfamily 4 group A member 3): cellular pActivity 4.66
- RXRG (retinoid X receptor gamma): cellular pActivity 4.4
